Gene list: PMC4823079-oncotarget-07-2889-s002.xls-Feuil1-Supplementary Table 1 AEU Events Shared By DEK And WT1-expressing Cells WT1
Species: Homo sapiens
Database: Enrichr library Rummagene transcription factors
Study: PMC4823079
Set type: gene sets mined from supplementary tables of open-access papers
Resource: https://rummagene.com/

Genes (79):
- ADD3 (adducin 3)
- AIM2 (absent in melanoma 2)
- ARPP21 (cAMP regulated phosphoprotein 21)
- ARR3 (arrestin 3)
- AVIL (advillin)
- BICDL1 (BICD family like cargo adaptor 1)
- CACNB1 (calcium voltage-gated channel auxiliary subunit beta 1)
- CAPS2 (calcyphosine 2)
- CCDC171 (coiled-coil domain containing 171)
- CFAP20DC (CFAP20 domain containing)
- CPZ (carboxypeptidase Z)
- CSTPP1 (centriolar satellite-associated tubulin polyglutamylase complex regulator 1)
- CTSB (cathepsin B)
- DBN1 (drebrin 1)
- DEK (DEK proto-oncogene)
- DLG4 (discs large MAGUK scaffold protein 4)
- DNAJB5 (DnaJ heat shock protein family (Hsp40) member B5)
- ECHDC1 (ethylmalonyl-CoA decarboxylase 1)
- ERLIN1 (ER lipid raft associated 1)
- EXO1 (exonuclease 1)
- FAXDC2 (fatty acid hydroxylase domain containing 2)
- FBN2 (fibrillin 2)
- FN1 (fibronectin 1)
- GADL1 (GAD like acidic amino acid decarboxylase 1)
- GBP1 (guanylate binding protein 1)
- GBP2 (guanylate binding protein 2)
- GBP3 (guanylate binding protein 3)
- HAUS8 (HAUS augmin like complex subunit 8)
- HEATR1 (HEAT repeat containing 1)
- HERC2 (HECT and RLD domain containing E3 ubiquitin protein ligase 2)
- HERC6 (HECT and RLD domain containing E3 ubiquitin protein ligase family member 6)
- HMCN1 (hemicentin 1)
- HNRNPK (heterogeneous nuclear ribonucleoprotein K)
- HPCAL1 (hippocalcin like 1)
- HSD17B13 (hydroxysteroid 17-beta dehydrogenase 13)
- HSPB7 (heat shock protein family B (small) member 7)
- IFT80 (intraflagellar transport 80)
- IGFBP7 (insulin like growth factor binding protein 7)
- KCTD16 (potassium channel tetramerization domain containing 16)
- MAP1B (microtubule associated protein 1B)
- MAPKAPK3 (MAPK activated protein kinase 3)
- MATR3 (matrin 3)
- MBOAT7 (membrane bound acylglycerophosphatidylinositol O-acyltransferase MBOAT7)
- MCC (MCC regulator of Wnt signaling pathway)
- MEN1 (menin 1)
- MROH7 (maestro heat like repeat family member 7)
- MYBL1 (MYB proto-oncogene like 1)
- MYO7A (myosin VIIA)
- NDRG1 (N-myc downstream regulated 1)
- NPHP4 (nephrocystin 4)
- NUBP2 (NUBP iron-sulfur cluster assembly factor 2, cytosolic)
- NUP210L (nucleoporin 210 like)
- OGDH (oxoglutarate dehydrogenase)
- OSGEP (O-sialoglycoprotein endopeptidase)
- PDE5A (phosphodiesterase 5A)
- PLAC8L1 (PLAC8 like 1)
- PLS1 (plastin 1)
- PPARG (peroxisome proliferator activated receptor gamma)
- PPIL4 (peptidylprolyl isomerase like 4)
- PREX2 (phosphatidylinositol-3,4,5-trisphosphate dependent Rac exchange factor 2)
- PRRT1 (proline rich transmembrane protein 1)
- RCN1 (reticulocalbin 1)
- RIPK1 (receptor interacting serine/threonine kinase 1)
- RPGRIP1 (RPGR interacting protein 1)
- RPIA (ribose 5-phosphate isomerase A)
- RRP1B (ribosomal RNA processing 1B)
- SERINC2 (serine incorporator 2)
- SERPINI1 (serpin family I member 1)
- SHLD1 (shieldin complex subunit 1)
- SPEF1 (sperm flagellar and cilia associated 1)
- SQSTM1 (sequestosome 1)
- STAR (steroidogenic acute regulatory protein)
- SVIL (supervillin)
- TECR (trans-2,3-enoyl-CoA reductase)
- TF (transferrin)
- TIMP2 (TIMP metallopeptidase inhibitor 2)
- TRPM6 (transient receptor potential cation channel subfamily M member 6)
- TWF1 (twinfilin actin binding protein 1)
- ZFPM2 (zinc finger protein, FOG family member 2)
